Organism: Homo sapiens
Source: Enrichr library lncHUB lncRNA Co-Expression
Set type: genes whose expression correlates most with the named gene across public RNA-seq samples
Resource: https://amp.pharm.mssm.edu/lnchub/

Genes (100):
ALKBH7, ARL6IP4, AURKAIP1, BACC1, BAD, BLOC1S1, BRICD5, C11orf98, C19orf53, C1orf50, CATSPERH, CCDC12, CCDC142, CCDC159, CCS, CHCHD1, CHCHD5, CNPY2, CUTA, DALRD3, DNLZ, DPM3, EDF1, ELOB, FAM174C,
FAU, FDX2, FKBP2, FMC1, HSCB, IFT43, INO80B-WBP1, KRTCAP2, LAMTOR2, LAMTOR4, LBHD1, LENG1, LSMEM2, MCRIP1, MPG, MRPL20, MRPL23, MRPL41, MRPL52, MRPL53, MRPL54, MRPL55, NAA38, NDUFA11, NDUFA13,
NDUFA2, NDUFA3, NDUFB11, NSMCE1, NUDT16L1, PAXX, PET100, PHPT1, PMF1, PNKP, RFXANK, RNASEH2C, RNF181, RNF25, ROMO1, RPS19BP1, SCAND1, SEC61B, SELENOH, SIL1, SLC25A38, SNX22, SS18L2, SWI5, TMEM205,
TMEM219, TMEM222, TMEM223, TMEM258, TMEM42, TRIR, TRPT1, TSSC4, TZMP1, UQCC3, UQCC5, USE1, VPS28, WBP1, WDR83, WDR83OS, YBEY, ZBTB48, ZFAND2B, ZFPL1, ZNF444, ZNF524, ZNF593, ZNHIT1, ZNHIT2

Set: LINC00623
